Organism: Homo sapiens
Source: Enrichr library Rummagene transcription factors
Set type: gene sets mined from supplementary tables of open-access papers
Resource: https://rummagene.com/

Genes (19):
- ANPEP (alanyl aminopeptidase, membrane)
- BACH2 (BACH transcriptional regulator 2)
- CCND2 (cyclin D2)
- CTNNB1 (catenin beta 1)
- FOXC1 (forkhead box C1)
- GIPC1 (GIPC PDZ domain containing family member 1)
- IL4 (interleukin 4)
- IRF4 (interferon regulatory factor 4)
- LEF1 (lymphoid enhancer binding factor 1)
- MAF (MAF bZIP transcription factor)
- MYB (MYB proto-oncogene, transcription factor)
- NFATC1 (nuclear factor of activated T cells 1)
- NFE2 (nuclear factor, erythroid 2)
- NPRL3 (NPR3 like, GATOR1 complex subunit)
- NSD2 (nuclear receptor binding SET domain protein 2)
- RGS1 (regulator of G protein signaling 1)
- RGS2 (regulator of G protein signaling 2)
- RGS7 (regulator of G protein signaling 7)
- SUCLG1 (succinate-CoA ligase GDP/ADP-forming subunit alpha)

Gene set: PMC3250374-mv-v17-3583.nxml--PITX2 PITX2
Study: PMC3250374
